# proximal renal tubular acidosis-ocular anomaly syndrome

Organism: Homo sapiens
Source: Alliance of Genome Resources disease annotations
Evidence codes: IAGP association of genotype and phenotype

A renal tubular acidosis characterized by a decreased renal HCO3- threshold that has material basis in homozygous mutation in the SLC4A4 gene on chromosome 4q13.

Associated genes (1):
- SLC4A4 (solute carrier family 4 member 4): implicated, IAGP

Identifier: DOID:0061195
Synonyms: autosomal recessive proximal renal tubular acidosis with ocular abnormalities and impaired intellectual development; proximal renal tubular acidosis with ocular abnormalities and impaired intellectual development; proximal renal tubular acidosis with ocular abnormalities and mental retardation; proximal RTA, autosomal recessive; PRTAO; SLC4A4-related condition
Parent terms: is a autosomal recessive disease; is a proximal renal tubular acidosis; is a intellectual disability; is a glaucoma
